# ZFP28 (ZFP28 zinc finger protein)

Organism: Homo sapiens
Source: ChEA3, ARCHS4 co-expression library
Content: the 300 genes whose expression follows the factor's most closely across public RNA-seq samples

Co-expressed genes (300):
TTC3, MAP2, RUFY3, CLASP2, TUBA1A, TRIM2, NREP, CRMP1, TUBB2B, MLLT11, MAP1B, LSAMP, ANK2, PNMA8A, UCHL1, PNMA2, SCN3B, CSRNP3, RTN1, NCAM1, ABI2, NMNAT2, STOX2, FNBP1L, KIDINS220,
KIF1B, ZC2HC1A, INA, MAPK10, NOVA1, PAK3, DCLK1, APC, RBFOX2, NSG2, KIF21A, ELAVL2, PPFIA2, ATL1, ARHGAP21, SYT11, BEX1, TAGLN3, GAP43, ATAT1, RTN3, FZD3, ELOCP35, PFN2, KIAA0408,
TMOD2, DPYSL5, KIF5C, KIF3A, PREPL, MYEF2, ELAVL4, TMEM59L, WSB1, SERINC1, TMEM35A, KALRN, REEP1, YBX1P7, CDK5R1, FEZ1, GRIA1, STMN4, SEPTIN3, KIF3C, AKAP6, HECTD2, GNG3, BMPR2, GNG2,
GPM6A, PTPRD, PJA2, CEP170, MAPK8, FXYD6, MAGED4B, SESTD1, CTNNA2, BEX4, CCDC88A, PKIA, PGM2L1, SPIN1, GSTA4, TCEAL7, ENO2, TERF2IP, WDR47, NAP1L3, FUT9, ADGRL3, GPRASP2, RUFY2, DNAJC6,
NLGN1, TMEM178B, UNC13A, STMN1, DPYSL2, NRCAM, DLG2, MTND2P19, PJA1, CELF4, TRIM36, DCLK2, LY6H, MAPT, NRXN3, BLCAP, SCN3A, RTN4, CDH2, DYNC1I2, SCHIP1, PBX1, BEX2, DYNC1I1, FAM13C,
TUBB2A, STMN2, SOX11, RALGPS1, NAP1L5, GABRA3, NDFIP1, RIMBP2, ATP6V1A, LRRC49, MAP6, KLC1, ATP9A, ZNF300, GPR137C, ST8SIA2, CLIP3, PFN1, GNAO1, GDAP1, ATP8A2, SEZ6L, NEXMIF, SGIP1, GDAP1L1,
SCG3, ATCAY, RASAL2, EPM2AIP1, KIAA1549L, ZNF292, NFASC, NBEA, TUBB3, PGAP1, SLC7A14, NME2, SYT4, CADM2, RAB3C, NDRG4, CLCN4, APBB1, DNER, CACNA1C, ZNF532, PPP2R2B, PAK5, PTPRO, ICA1L,
ASXL3, SVOP, AKAP11, DCX, ZNF536, STXBP1, RCAN2, MARCHF6, PCLO, NTRK3, NDN, WNK3, GRIA4, ZNF285, PEG10, TTLL7, MYT1L, SERF2, TCEAL5, PPM1L, MPP2, SH3GL2, RPL29, DPYSL3, PIK3R3,
FAXC, TMEM63C, PRR13, SLC4A8, SGCB, ARPC1B, EEF1D, PAFAH1B1, KIFAP3, ROBO2, SCN2A, TNKS, ADGRB3, PCDH9, ZNF608, CHD9, SHC3, CTNND2, CYBA, DLGAP1, WDR17, MAGED1, PNMA1, TRIM9, ENC1,
SSBP2, SNAP91, CACNA2D1, AMPH, KCNT2, ZNF197, AKT3, SV2A, PSD3, PGAP4, JPT1, CLVS2, GAD1, GPRASP3, PLPPR4, ARHGEF9, KLHL9, TCAF1, CADPS, ERC2, CPT1C, RGS8, CAMSAP2, CCNI, MTMR7,
FAT3, MAGI2, DNAJC18, CDKL2, MPDZ, LONRF2, YWHAQ, CELF5, CHL1, FRMPD4, TP53BP1, ACTL6B, CLASP1, TUB, FBXO21, ELOVL4, ANK3, CNKSR2, TSPAN5, SLC32A1, GDPD1, ZNF91, MTCL3, AKAP9, KBTBD6,
ZNF460, PHB1, XKR4, NGRN, TENM1, RPL8, RPL12, CXADR, ELAVL3, FMN2, CAMKV, MSANTD3-TMEFF1, GRIP1, SYT1, BSCL2, NUDT3, APRT, SCAMP1, KLF12, PPP1CA, GRIA3, GABRB3, POU3F3, IFT81, FRRS1L
